# glycoprotein Ib-IX-V complex

Organism: Sus scrofa
Source: Gene Ontology annotations
Aspect: cellular component
Evidence codes: IBA biological aspect of ancestor; IEA electronic annotation

A transmembrane signaling receptor complex found exclusively on platelets. Involved in haemostasis and thrombosis where it aids blood coagulation.

Genes annotated directly (3):
- GP1BB (glycoprotein Ib platelet subunit beta): part of, IEA
- GP9 (glycoprotein IX platelet): part of, IEA
- GP5 (glycoprotein V platelet): part of, IBA; IEA

Identifier: GO:1990779
Synonyms: CD42; GPIb-IX-V complex; GPIb-V-IX complex
Parent terms: is a glycoprotein complex; is a plasma membrane signaling receptor complex
